# negative regulation of adenosine receptor signaling pathway

Organism: Bos taurus
Source: Gene Ontology annotations
Aspect: biological process
Evidence codes: IBA biological aspect of ancestor; IEA electronic annotation

Any process that stops, prevents, or reduces the frequency, rate or extent of the adenosine receptor signaling pathway. The adenosine receptor pathway is the series of molecular signals generated as a consequence of an adenosine receptor binding to one of its physiological ligands.

Genes annotated directly (1):
- ADA (adenosine deaminase): involved in, IEA; IBA

Identifier: GO:0060169
Synonyms: negative regulation of adenosine receptor signalling pathway
Parent terms: is a negative regulation of G protein-coupled receptor signaling pathway; is a regulation of adenosine receptor signaling pathway
Regulates: negatively regulates G protein-coupled adenosine receptor signaling pathway
